# danazol

Organism: Homo sapiens
Source: DSigDB
Evidence: ChEMBL activity

Targets (4):
- CYP1A2 (cytochrome P450 family 1 subfamily A member 2)
- CYP2C9 (cytochrome P450 family 2 subfamily C member 9)
- CYP2D6 (cytochrome P450 family 2 subfamily D member 6 (gene/pseudogene))
- CYP3A4 (cytochrome P450 family 3 subfamily A member 4)
